# positive regulation of signal transduction

Organism: Homo sapiens
Source: Harmonizome dataset GO Biological Process Annotations 2015
Set type: biological process

Any process that activates or increases the frequency, rate or extent of signal transduction. (Gene Ontology, GO_0009967)

Genes (1232):
ATP6V0C RBPMS GCG GPR37L1 RUSC1 TAOK3 DUSP15 YWHAQ PDE6G CCL5 ISL1 POR RRAGB SOS1 LDLRAP1 DSTYK SLC9A1 MIER1 HYAL2 TESPA1 UBD SLC20A1 MAP3K1 CARD9 F10
USP17L2 TPD52L1 RNF31 MAPKAPK2 LGALS1 CCL19 GRM4 DRD2 CXXC5 PSMB10 ZFP91 MAPKAPK3 BMP4 TEK CD74 LHCGR FPR1 TXK TLR9 F2 EDN3 SPAG9 TRIM13 CFLAR CARD11
ANKRD6 DDRGK1 F7 KRAS DUSP19 SERINC3 ARL6IP5 CHSY1 CRB2 FADD TRIM16 TRIM62 PML NHERF1 BRD4 ADRA2A IL13 P2RX7 BIK PSMC5 SOCS2 CTSH SH2D2A NOS1 ELANE
NFAM1 GPR55 BCLAF1 TRIM5 EDA2R DUSP22 GPRC5B NEURL1 IL1RN PSMD9 CDK5RAP3 ITSN2 LIMS1 CCR7 MAP3K10 DMTN IL1B PTPN6 FZD1 PELI3 SMAD4 ANKRD17 PSMD6 ZEB2 LCK
EEF1E1 SULF1 ITGB3 GRAP2 MAP3K13 DDX5 ADRA2B PTPN11 IFNA2 CRLF3 CTH CCR1 BAK1 TIRAP UNC5CL GDF2 P2RY1 HES5 ADRB2 SORBS3 MLLT3 E2F1 ACKR3 TRIM32 RACK1
TLR4 BRAF GHRHR GRB2 WNT8B NDFIP1 HHEX AKAP5 TAB1 RSPO4 FGF4 SPRED1 PIK3CG SFPQ CD24 SMAD2 LAMTOR2 TAB3 FZD10 PSMB9 CHI3L1 HACD3 TRADD MAP3K14 HAP1
IFT172 PYCARD PRKCA RELN PSMC4 ARNT TNIK ASCL1 SH2D1A DNAJC27 FGF10 NDRG4 AKT1 ACVR1B FLT3 ARRDC3 ARHGAP6 SNW1 PLA2G1B PPP1CA TMOD2 MAGED1 CTSC SAA1 GHSR
RBCK1 NEK1 MDFI RPS27A CD81 GSDME C18orf32 SBK2 CNTF SOX11 PRKCZ TNKS2 EPHA8 EDN1 C5 GDF7 RC3H1 TRIM39 TSPAN5 TLR3 GPX1 YWHAB PSMD11 PSMD10 PSMB7
DLX5 AGPAT2 HPSE PLA2G5 RIPK3 TMEM101 LAMTOR3 XDH HDAC6 WNT7A CIDEB IL12A SEMA4C GADD45A YWHAG MAP2K3 DVL3 SH3BGRL EIF2AK2 LMO3 ATR CCN1 FGB PEA15 RBPJ
P2RX5 PRKD2 GLI1 CAPRIN2 DDX17 GATA4 BMP3 NR1H3 DIRAS1 ADIPOR1 MAS1 CDH3 SFRP4 HIC1 KCNN4 WNT4 TNFRSF11A PMAIP1 UBE2I NRARP LAMTOR5 AKR1C3 VEGFA CLCF1 RHEB
RFNG PELI1 RAP1B MFNG MESP1 EIF2AK3 PSMC2 PSMD8 MAVS TXN BCL2L1 NACC2 CDH2 TFAP4 PDGFRA WNT3A ALS2 CSPG4 CARD14 ESM1 FFAR4 IRF7 PDCD10 CD44 GAREM1
ARL2BP LRRK2 VAPA PSMA4 EEF1D RRAGA PTGDR2 EPS8 PLK2 RRAGC TRAF4 ITGA8 ARHGAP8 TTK HRAS SELP GADD45B ANKRD1 PRRX1 YWHAH PIK3R5 DHX58 HAX1 PLAUR HPX
ATP2C1 FGA BMP8A MED1 PLEKHF1 RAPGEF2 PDCD7 PLA2G6 SEMA5A ATP6AP2 NTRK2 P2RX3 NKX3-1 KDR ITGB1BP1 RIPK1 AXIN2 PTGS2 HIF1A NRG1 S100A9 PELI2 KANK1 DVL2 RASGRP1
CDK10 SALL1 NODAL PAFAH1B1 CXCL11 ERP29 SOD1 BMP2 TICAM1 EGFR ADORA2B PSEN2 C1QBP STAP1 CD180 SLC44A2 DCC TMED4 SHARPIN PKD2 CCL3 CRKL CSF1 RAD9A DACT1
SERPINA12 SFRP1 ITGAL CAV2 MAP3K20 TGFA BCL10 CD36 VANGL2 PPP2R1A IKBKE TREM2 BMP15 KIF7 ADA ADAM8 IRAK2 STK36 CD8A NLGN1 LBP SCIMP LYN UBB SMURF2
MAP2K4 FLNA PHIP PRR5L TIMP2 CD226 CITED2 RNF220 IGFBP3 ASPM MAPK1 SSTR4 TAOK1 TNIP2 ULK3 TOB1 ESR1 SFRP2 COL3A1 TRIM38 TNKS NEUROD2 CHN2 TRPS1 PRRX2
VSIR SPHK1 ERBB4 MAP3K21 GPC3 ILK RNF111 KSR1 BMAL1 FYN GHRH STAM ARHGAP1 LGR6 HTR2A NCK2 IL11 EVC SMAD3 MAP2K6 FGF20 MYOC MCL1 PIK3CB DIXDC1
CITED1 GREM1 ACVR2B MOS GPER1 MAP3K4 AMER1 PLAGL2 PAK3 FZD5 CBL PRKCD FOXA1 MAP3K19 MAPK8IP3 RAP1A RHOC PROK1 RASGRP4 RARA HOMER1 IL3 ADRA2C PSMB11 CSNK2A1
LSM14A MET PIK3R6 EIF2A TGFBR1 GOLPH3 ADAMTS3 FGFR1 GOLT1B GCNT2 F3 SPRED2 RWDD3 SHISA5 MEN1 PSME2 PTGIS MAP4K5 MEIS3 PTK2B KMT2D BST2 IL12B PRKCE ITGA5
MC1R ADRB1 IRS1 BIRC3 COPS8 MST1R S100A13 PSMC6 FLCN RSPO2 ABCA7 SHB GSN INSR BMPR1B SMO WWOX PLA2R1 PTPRC BNIP3 CAMK2B TERT RYK RMP64 CNTNAP1
ITPKB LGR4 CARTPT BMPR1A IFT88 HTR2C FAS INHBA AKR1C2 LFNG LAMTOR1 RRAGD XBP1 CNTN2 MUL1 C1QTNF12 IFT80 TP63 IL20RA CAV1 ADAM9 MAP3K6 TRAF6 MAP3K9 PSMD13
CHUK WNT2 BMP5 STAT3 MAP3K2 GNG3 NLRC5 SHC1 HTR6 PIM2 MAP3K3 IL15 CD28 MAPK8IP2 SH3BP2 BMP10 PSMC1 SLC35H1 PLCG1 CHN1 CHD5 CDKN2AIP TGFB1I1 LIMS2 NOX1
S100A12 IGFBP5 PINK1 NOTCH1 CYP27B1 PSMD14 F2RL1 TENM1 PSMB3 DDX60 ADIPOQ IL24 INS CSNK1D NEK6 AJUBA EYA1 MAL AGTR2 KLK14 BMPER TP53BP2 STK11 C3 FGF21
RSAD2 UBE2N NR2C1 PLA2G2A TNFSF10 CD80 PTPRJ SULF2 ALOX12B NRAS MYOCD PKN1 ARRB2 CRLF1 KLB INHBE TGFB1 PSMB4 FGR PDE6H LGALS9 NF1 TGM2 MAP3K11 INHBB
SEPTIN4 C1QTNF1 FCER1A CD4 EMP2 GAS6 GIPC1 IL18R1 GATA3 TRPM4 TSPAN14 FGF9 ATP5IF1 FZD4 APOL3 WLS TRAF7 SLC35B2 LANCL2 ICAM1 ABL2 GLIPR2 ATM CREBRF TRIM15
ING2 SPOP KITLG ADGRG1 CCBE1 ABL1 ERBB3 RSPO3 WNT5A TRAF3IP2 ADRA1A WNT2B ZDHHC13 USP34 MPP7 NUP62 GRB14 HTT GFI1 MID1 NCK1 TGFB2 APOA1 PRKRA ASXL2
CXCL10 ERN1 PIAS4 TBX1 STRA6 BMPR2 TAB2 TBK1 KLK5 FGG DYNLL2 ZBP1 SHOC2 NPNT EZH2 GAB1 PSMA2 PSMA5 TGFB3 PPP3CC TNF YAP1 EDNRA LRG1 MYO1C
FZD2 VAV3 BUB1 IL6R MAPK3 BCAP31 BMP6 TGFBR3 NLE1 DRD3 MAPK14 SH2B2 UBE3A NEDD4 SHC2 MAPK9 CRHR2 CRADD ABRA SYK SHOX2 PTK2 FAM162A INCA1 TLR7
LASP1 MAP4K1 SHH GHRL DAB2IP SPIN1 KIDINS220 PSMD5 SIGLEC1 CTF1 MAP3K7 PSMC3 CDON HBEGF IFNG PLEKHG5 PSME3 PSMA7 MAP3K8 GSX2 BIRC2 PTGIR PAG1 SIAH1 IL1A
PSMD1 L1CAM C5AR2 TSPAN6 S100A4 TSPYL5 FLT4 CTBP2 ADRA1B MMD2 FGFBP3 CTNNA1 ZNF385A LAMTOR4 MOAP1 SKP2 MAP3K5 EPGN CDC73 FZD7 ITGA1 PPP2R1B IL6 MAPK8 CYSLTR2
DVL1 PTH PSEN1 GDF10 RAC1 MAPK11 MDFIC DNM1L RELA XIAP SRC HSH2D NPTN PDGFB PRKCB GDF15 SOS2 RASD2 PSMA6 KIT BCL2 PDGFRB STEAP3 CANT1 NRK
SECTM1 ACVR1 ALOX15 CSNK1G2 FGF23 WNT10B ARHGAP4 ROR2 HGF HRK EPHA4 TNFRSF1A JAG1 FGFR4 FBXL15 AGPAT1 DKK2 NLGN3 LRP6 FGF2 RET PSMD7 AFAP1L2 APAF1 CRK
CXCR4 PPP5C SORBS1 BMF MYORG PRKN CASP8 ACP3 BMP8B PARK7 EDA RICTOR MOG CSK KISS1R CIB1 OPRM1 SERPINF2 UBE2O FLT1 NOD2 SYNJ2BP SFN PSMD12 EI24
TFF2 KL RUNX3 OSBPL8 TRIM25 BAX PSMB1 LPAR1 INHA LAT LPAR3 SEMA7A AVPI1 ZP3 FRAT1 MSX1 IL23R PLXNB1 THBS1 LGR5 LEP SH2D3A SASH1 SKI ITGB1
PLCB1 DAXX IL4 MEF2C MUC20 MLST8 TMEM9B ZDHHC17 MAPK8IP1 RAPGEF1 PPARD GZMB AXL GDF6 CDK1 CD63 LPAR2 GDF11 CASP10 PSMF1 ADAMTS20 WNT9A GRM5 SDCBP PSMD3
FGFR2 PRR5 SPRY2 MTOR DYNLL1 BID CAMK2D S100A8 CC2D1A CRIPTO ING5 PSMA1 NOD1 ADRB3 BCL2L11 NGF HTRA2 PDGFA IL23A MAP3K15 F2R NENF MSX2 MACF1 ACVR2A
MBD5 MSTN MID2 HDAC3 YWHAE WWC1 COA8 BAD PIK3AP1 TERF2IP ACVRL1 GRB7 PSMB6 WNT8A MAP2K5 S100A7 UBC FASLG REL PPIF TNFRSF12A PRL CCL21 LMCD1 STK3
MAP4K2 FGFR3 RASGEF1A SEMA4D GIP STK4 MFF CD40 PF4 CLEC6A TFDP1 FIS1 ADORA1 ZAP70 WNT16 GAS1 TNFRSF19 SIRT1 DAPK3 S1PR2 DCDC2 IL31RA MT3 CAT FGF18
MLLT11 VTN WNT1 NTF3 IL20 GHR DGKI IFNL1 DLL1 FBH1 EDAR DDIT3 UNC5B THPO ATP6V1C2 PPP3R1 CDKN2B SKIL CDKN1C LTBR HTR2B CD27 FBXW7 PDCD5 CSNK1A1
SRPX LEFTY2 GSK3A GH1 MAPK10 DIRAS2 PIK3R1 BAG4 ZNF205 EREG HCST IKBKB MMP9 UBA52 CASP1 SLA NOS1AP MAPKAPK5 PSMB5 FKBP1A ERBB2 AKAP6 PSME1 CAVIN3 DAB2
BMP7 C5AR1 EFNA1 ECM1 CASP2 PDIA3 CYP1B1 LIF BLNK CDC42 FRS2 GRB10 TNFSF15 MINK1 TLR2 ALOX15B IHH FZD8 BANK1 NDFIP2 PDE5A GDF1 ERCC6 TRAF2 ZSWIM2
LURAP1 RSPO1 GRM1 MAGI3 FOXD1 PAK2 ADORA3 JAK2 ZNF423 EPO IRAK1 GDF5 FCRL2 NOTCH2 NEK10 TRIM8 SH3BGR PTEN ZNF622 EGF ALK TP73 ZBED3 FAF1 GSK3B
NTRK1 GJA1 TNFRSF10A GADD45G MTDH TNFSF11 NOX4 DBNL ANGPT1 IL18 HMOX1 NFKB1 LTF IFNB1 LY96 PIDD1 HEXIM1 FKBP8 TAOK2 APC CCN2 TP53 AXIN1 G0S2 SOX2
PSMB2 PRKCH LEFTY1 CD3E SHANK3 FGF19 OSM ITSN1 IL5 AGT ZRANB1 MYD88 ADAM17 DISC1 AKAP12 DYNC2H1 PAK1 PSMA3 AAK1 RNF146 NGFR CSF3 S100B CMTM3 SOX9
TLR6 TRAF5 MADD HMGCR INHBC BAMBI NLRP12 IL2 PRKD1 IL26 RPS3 MIF P2RX2 IRAK4 FGF1 TCF7L2 PPM1A TRAT1 WNT7B BIRC8 PXN CTNNB1 NFATC4 PSMD4 IGF1R
LITAF PROK2 ECT2 YWHAZ TP53INP1 CCDC22 TNFSF14 HES1 P2RX4 PSME4 IKBKG INTU TWSG1 IGFBP4 MAP2K2 TFG C1QTNF2 HAND2 CARD10 KLK6 IGF2 IL21 SMARCA4 IRS4 TMEM198
CSF2 CDH13 CLNK PSMD2 MBD2 TRIP6 GNAI2 PRKAA1 SLC38A9 PARP1 TRIM22 ARRB1 DEPDC1B ATP6AP1 IL19 IRF3 RHOA NKD1 TNFRSF10B KHDRBS1 DEDD2 WNT11 GPR183 PSMA8 LRP5
JAK3 FOXA2 UBR5 LY86 HIPK2 STK25 FAM110C CHP2 RPTOR TLR5 RAF1 MIB2 BIRC7 MAP2K1 GPR37 MALT1 IQGAP3 SLA2 CCNQ IGF1 ASXL1 RIPK2 RASGRF1 FGFBP1 LRRK1
NMT1 SH2D3C COL1A1 ADCYAP1 ENG CXCL9 MAP3K12 PSMB8 CYLD IL10 HFE DRD4 CSF1R GRAP MAP2K7 GDF9 CTDNEP1 NRP1 NTRK3 SOX4 RC3H2 JUP GDF3 SKAP1 FRAT2
SKAP2 IL6ST PLCE1 ITM2C STARD10 MYDGF CSNK2B

Link: http://amigo.geneontology.org/amigo/term/GO:0009967
